# Amyloidosis, Familial

Organism: Homo sapiens
Source: Enrichr library DisGeNET
Set type: genes associated with a disease
Resource: https://www.disgenet.org

Genes (15):
APOA1, APP, CST3, EPO, FGA, FURIN, GGTLC1, GSN, HAMP, ITM2B, LOC102724197, PMP22, PRNP, RET, TTR
